Organism: Rattus norvegicus
Source: Gene Ontology annotations
Aspect: molecular function
Evidence codes: IBA biological aspect of ancestor; IEA electronic annotation; ISO sequence orthology

Genes annotated directly (1):
- Rngtt: enables, IEA; IBA; ISO

GO term: mRNA guanylyltransferase activity
Catalysis of the reaction: GTP + (5')pp-Pur-mRNA = diphosphate + G(5')ppp-Pur-mRNA; G(5')ppp-Pur-mRNA is mRNA containing a guanosine residue linked 5' through three phosphates to the 5' position of the terminal residue.
Identifier: GO:0004484
Synonyms: GTP:mRNA guanylyltransferase activity
Parent terms: is a RNA guanylyltransferase activity
